RNA endonuclease activity producing 5'-phosphomonoesters, hydrolytic mechanism
Bos taurus, Gene Ontology annotations

Catalysis of the hydrolysis of ester linkages within ribonucleic acids by creating internal breaks to yield 5'-phosphomonoesters.

Identifier: GO:0016891
Synonyms: endoribonuclease activity, producing 5'-phosphomonoesters
Parent terms: is a RNA endonuclease activity; is a hydrolase activity, acting on ester bonds
Child terms with annotated genes: RNA-DNA hybrid ribonuclease activity (4); ribonuclease III activity (3); ribonuclease P activity (14); RNA lariat debranching enzyme activity (1); 3'-tRNA processing endoribonuclease activity (2); endoribonuclease activity, cleaving siRNA-paired mRNA (1); endoribonuclease activity, cleaving miRNA-paired mRNA (2); phosphodiesterase decapping endonuclease activity (2)
Aspect: molecular function
Evidence codes: IBA biological aspect of ancestor; IEA electronic annotation

Genes annotated directly (1):
- PLD6 (phospholipase D family member 6): enables, IBA

Genes annotated directly: enables, IEA (4):
ELAC1, DICER1, AGO2, ENDOV

Further genes annotated to more specific terms (25):
- AGO3 (argonaute RISC catalytic component 3)
- Bos taurus (cattle) Nuclear RNase P (ENSBTAG00000044337.3)
- Bos taurus (cattle) Nuclear RNase P (ENSBTAG00000044427.2)
- Bos taurus (cattle) Nuclear RNase P (ENSBTAG00000044600.2)
- Bos taurus (cattle) Nuclear RNase P (ENSBTAG00000045394.3, ENSBTAG00000048405.2)
- Bos taurus (cattle) Nuclear RNase P (ENSBTAG00000063290.1)
- DBR1 (debranching RNA lariats 1)
- DROSHA (drosha ribonuclease III)
- ELAC2 (elaC ribonuclease Z 2)
- FEN1 (flap structure-specific endonuclease 1)
- MRPL44 (mitochondrial ribosomal protein L44)
- NUDT12 (nudix hydrolase 12)
- NUDT16 (nudix hydrolase 16)
- NYNRIN (NYN domain and retroviral integrase containing)
- POP1 (POP1 homolog, ribonuclease P/MRP subunit)
- POP4 (POP4 homolog, ribonuclease P/MRP subunit)
- POP5 (POP5 homolog, ribonuclease P/MRP subunit)
- PRORP (protein only RNase P catalytic subunit)
- RNASEH1 (ribonuclease H1)
- RNASEH2A (ribonuclease H2 subunit A)
- RPP21 (ribonuclease P/MRP subunit p21)
- RPP25 (ribonuclease P and MRP subunit p25)
- RPP30 (ribonuclease P/MRP subunit p30)
- RPP38 (ribonuclease P/MRP subunit p38)
- RPP40 (ribonuclease P/MRP subunit p40)
